# impaired renal function disease

Organism: Homo sapiens
Source: Harmonizome dataset DISEASES Text-mining Gene-Disease Association Evidence Scores
Set type: disease
Association: gene-disease associations from automated text-mining of biomedical literature
Measurement: association by text-mining

Genes (123):
- AQP2 (aquaporin 2)
- AVPR2 (arginine vasopressin receptor 2)
- KNTC1 (kinetochore associated 1)
- PTH (parathyroid hormone)
- AVP (arginine vasopressin)
- ALPG (alkaline phosphatase, germ cell)
- ALPP (alkaline phosphatase, placental)
- ALPL (alkaline phosphatase, biomineralization associated)
- BGLAP (bone gamma-carboxyglutamate protein)
- AQP3 (aquaporin 3 (Gill blood group))
- CLCNKA (chloride voltage-gated channel Ka)
- ARHGAP4 (Rho GTPase activating protein 4)
- FGF23 (fibroblast growth factor 23)
- AQP6 (aquaporin 6)
- AQP1 (aquaporin 1 (Colton blood group))
- AQP4 (aquaporin 4)
- AQP7 (aquaporin 7)
- SLC12A1 (solute carrier family 12 member 1)
- TNFRSF11B (TNF receptor superfamily member 11b)
- ADCY2 (adenylate cyclase 2)
- CALCA (calcitonin related polypeptide alpha)
- XPO4 (exportin 4)
- ACP3 (acid phosphatase 3)
- BMP7 (bone morphogenetic protein 7)
- MIP (major intrinsic protein of lens fiber)
- AQP11 (aquaporin 11)
- KL (klotho)
- AQP8 (aquaporin 8)
- ARHGAP1 (Rho GTPase activating protein 1)
- CASR (calcium sensing receptor)
- IGF1 (insulin like growth factor 1)
- DNAJA2 (DnaJ heat shock protein family (Hsp40) member A2)
- OXTR (oxytocin receptor)
- MGAM (maltase-glucoamylase)
- B2M (beta-2-microglobulin)
- BSND (barttin CLCNK type accessory subunit beta)
- AQP5 (aquaporin 5)
- RNF40 (ring finger protein 40)
- AQP10 (aquaporin 10)
- L1CAM (L1 cell adhesion molecule)
- AQP12A (aquaporin 12A)
- SOST (sclerostin)
- SCTR (secretin receptor)
- ALB (albumin)
- AHSG (alpha 2-HS glycoprotein)
- UBR4 (ubiquitin protein ligase E3 component n-recognin 4)
- ARHGAP18 (Rho GTPase activating protein 18)
- F8A2 (coagulation factor VIII associated 2)
- F8A1 (coagulation factor VIII associated 1)
- CLCNKB (chloride voltage-gated channel Kb)
- ST14 (ST14 transmembrane serine protease matriptase)
- F8 (coagulation factor VIII)
- VDR (vitamin D receptor)
- STARD13 (StAR related lipid transfer domain containing 13)
- PTH1R (parathyroid hormone 1 receptor)
- VAMP2 (vesicle associated membrane protein 2)
- NEK8 (NIMA related kinase 8)
- KCNJ1 (potassium inwardly rectifying channel subfamily J member 1)
- BMPER (BMP binding endothelial regulator)
- SELENOO (selenoprotein O)
- CYP27B1 (cytochrome P450 family 27 subfamily B member 1)
- SLC12A2 (solute carrier family 12 member 2)
- SLC14A2 (solute carrier family 14 member 2)
- CYS1 (cystin 1)
- VWF (von Willebrand factor)
- BBX (BBX high mobility group box domain containing)
- PCTP (phosphatidylcholine transfer protein)
- MGP (matrix Gla protein)
- PTHLH (parathyroid hormone like hormone)
- REN (renin)
- TNFSF11 (TNF superfamily member 11)
- CUL5 (cullin 5)
- MIXL1 (Mix paired-like homeobox)
- SLC7A11 (solute carrier family 7 member 11)
- HIF1AN (hypoxia inducible factor 1 subunit alpha inhibitor)
- PRSS50 (serine protease 50)
- PDZD4 (PDZ domain containing 4)
- RUNX2 (RUNX family transcription factor 2)
- VPS33B (VPS33B late endosome and lysosome associated)
- COL1A2 (collagen type I alpha 2 chain)
- FDXR (ferredoxin reductase)
- CNMD (chondromodulin)
- IGFBP5 (insulin like growth factor binding protein 5)
- GHR (growth hormone receptor)
- ONECUT3 (one cut homeobox 3)
- PTGS2 (prostaglandin-endoperoxide synthase 2)
- CANX (calnexin)
- IGFBP2 (insulin like growth factor binding protein 2)
- SLC5A4 (solute carrier family 5 member 4)
- DERL1 (derlin 1)
- PHEX (phosphate regulating endopeptidase X-linked)
- ADCY6 (adenylate cyclase 6)
- SGPL1 (sphingosine-1-phosphate lyase 1)
- PDE5A (phosphodiesterase 5A)
- DNAH8 (dynein axonemal heavy chain 8)
- FNDC3A (fibronectin type III domain containing 3A)
- UHRF1 (ubiquitin like with PHD and ring finger domains 1)
- SLC9A3 (solute carrier family 9 member A3)
- GSK3B (glycogen synthase kinase 3 beta)
- WFS1 (wolframin ER transmembrane glycoprotein)
- DNAJA1 (DnaJ heat shock protein family (Hsp40) member A1)
- NAA10 (N-alpha-acetyltransferase 10, NatA catalytic subunit)
- HSD11B2 (hydroxysteroid 11-beta dehydrogenase 2)
- C2 (complement C2)
- RHO (rhodopsin)
- OXT (oxytocin/neurophysin I prepropeptide)
- PPP3CA (protein phosphatase 3 catalytic subunit alpha)
- NEDD4 (NEDD4 E3 ubiquitin protein ligase)
- SCNN1B (sodium channel epithelial 1 subunit beta)
- KLK8 (kallikrein related peptidase 8)
- FGF1 (fibroblast growth factor 1)
- MCM3 (minichromosome maintenance complex component 3)
- SCNN1A (sodium channel epithelial 1 subunit alpha)
- PTGER4 (prostaglandin E receptor 4)
- KHDRBS3 (KH RNA binding domain containing, signal transduction associated 3)
- IGFBP1 (insulin like growth factor binding protein 1)
- AKR1B1 (aldo-keto reductase family 1 member B)
- DNM2 (dynamin 2)
- MVP (major vault protein)
- FANCB (FA complementation group B)
- NSF (N-ethylmaleimide sensitive factor, vesicle fusing ATPase)
- FADS1 (fatty acid desaturase 1)
- GALNT3 (polypeptide N-acetylgalactosaminyltransferase 3)
